GO term: regulation of chlorophyll catabolic process
Species: Arabidopsis thaliana
Database: Gene Ontology annotations
Description: Any process that modulates the frequency, rate or extent of the chemical reactions and pathways resulting in the breakdown of chlorophyll.
Identifier: GO:0010271
Parent terms: is a regulation of chlorophyll metabolic process; is a regulation of tetrapyrrole catabolic process
Regulates: regulates chlorophyll catabolic process
Child terms with annotated genes: negative regulation of chlorophyll catabolic process (1); positive regulation of chlorophyll catabolic process (2)
Aspect: biological process
Evidence codes: IBA biological aspect of ancestor; IEA electronic annotation; IMP mutant phenotype

Genes annotated directly (4):
- HK2 (histidine kinase 2): acts upstream of or within, IMP PMID:16361392 | involved in, IEA
- HK3 (histidine kinase 3): acts upstream of or within, IMP PMID:16361392 | involved in, IEA
- PUB43 (ARM repeat superfamily protein): involved in, IBA
- SAUL1 (senescence-associated E3 ubiquitin ligase 1): acts upstream of or within, IMP PMID:19309463 | involved in, IBA

Further genes annotated to more specific terms (3):
- ABF4 (ABRE binding factor 4)
- AT4G11910 (STAY-GREEN-like protein)
- NAC046 (NAC domain containing protein 46)
